pancreas development
Rattus norvegicus, Gene Ontology annotations

The process whose specific outcome is the progression of the pancreas over time, from its formation to the mature structure. The pancreas is an endoderm derived structure that produces precursors of digestive enzymes and blood glucose regulating hormones.

Identifier: GO:0031016
Parent terms: is a animal organ development
Child terms with annotated genes: exocrine pancreas development (11); endocrine pancreas development (52); determination of pancreatic left/right asymmetry (5); pancreas morphogenesis (4)
Aspect: biological process
Evidence codes: IBA biological aspect of ancestor; IEA electronic annotation; IEP expression pattern; ISO sequence orthology; ISS sequence or structural similarity

Genes annotated directly (20):
- Pcsk1 (proprotein convertase subtilisin/kexin type 1): involved in, IEP PMID:17221210
- Pax2 (paired box 2): involved in, ISO
- Pnliprp1 (pancreatic lipase-related protein 1): involved in, IEP PMID:8203536
- Hnf1a (HNF1 homeobox A): involved in, IEA
- Meis2 (Meis homeobox 2): involved in, IEP PMID:15660282
- Ildr2 (immunoglobulin-like domain containing receptor 2): acts upstream of or within, ISO | involved in, IBA
- Met (MET proto-oncogene, receptor tyrosine kinase): involved in, IEP PMID:8954115; IBA
- Prox1 (prospero homeobox 1): involved in, IEA; ISO
- Foxf1 (forkhead box F1): involved in, IEA; ISO
- Hnf1b (HNF1 homeobox B): involved in, IEA
- Tgfb2 (transforming growth factor, beta 2): involved in, IEP PMID:16479313
- Afp (alpha-fetoprotein): involved in, IEP PMID:17880577
- Ptf1a (pancreas associated transcription factor 1a): acts upstream of or within, ISO | involved in, IEA; ISO
- Prox2 (prospero homeobox 2): involved in, IEA
- Apc (APC regulator of WNT signaling pathway): involved in, IEP PMID:16688812
- Cckar (cholecystokinin A receptor): involved in, IEP PMID:10403848
- Wfs1 (wolframin ER transmembrane glycoprotein): involved in, IEP PMID:19916172
- Pdx1 (pancreatic and duodenal homeobox 1): acts upstream of or within, ISO | involved in, IEP PMID:18778483
- Msln (mesothelin): involved in, IEP PMID:18505465
- Selenot (selenoprotein T): acts upstream of or within, ISO | involved in, ISS

Genes annotated directly: acts upstream of or within, ISO (21):
Hhex, Onecut2, Eif2ak3, Ift88, Hes1, Mnx1, Gdf11, Aldh1a2, Rbm4, Shh, Acvr2b, Ihh, Nkx3-2, Cd101, Smad2, Ctnnb1, Gata6, Isl1, Fgf10, Onecut1, Invs

Further genes annotated to more specific terms (59):
Mir7-2, Rfx3, Cdh2, Xbp1, Dnaaf1, Mir541, Pde3b, Anxa1, Insm1, Ccdc40, Bmp4, Mir7-1, Nkx6-1, Nkx2-2, Nkx6-2, Mir503, Zic3, Pdpk1, Neurod1, Mir503-2, Sidt2, Pax4, Sox4, Dll1, Nphp3,
Myt1, Zfp800, Il6r, Gip, Wnt5a, Insr, Cela1, Foxa2, Dsg2, Smo, Vhl, Reg1a, Mir375, Igf1, Cdk6, Clu, Ier3ip1, Ccdc39, Igf1r, Rfx6, Srp54a, Sox9, Bak1, Pax6, Men1,
Nr5a2, Gipr, Bmp5, Bmp6, Wls, Arx, Mir214, Il6, Igf2
